Vaccinia virus DNA helicase (gene: A18R)
Homo sapiens, Enrichr library Virus-Host PPI P-HIPSTer 2020

Set type: human proteins that interact, or are predicted to interact, with a virus or viral protein
Resource: http://phipster.org/

Genes (46):
- EIF4A3 (eukaryotic translation initiation factor 4A3)
- DDX52 (DExD-box helicase 52)
- BRCA1 (BRCA1 DNA repair associated)
- EIF4G3 (eukaryotic translation initiation factor 4 gamma 3)
- DDX5 (DEAD-box helicase 5)
- SMARCA4 (SWI/SNF related BAF chromatin remodeling complex subunit ATPase 4)
- CHD5 (chromodomain helicase DNA binding protein 5)
- DDX27 (DEAD-box helicase 27)
- CHD1L (chromodomain helicase DNA binding protein 1 like)
- ELAVL1 (ELAV like RNA binding protein 1)
- STAT1 (signal transducer and activator of transcription 1)
- CHD2 (chromodomain helicase DNA binding protein 2)
- YWHAE (tyrosine 3-monooxygenase/tryptophan 5-monooxygenase activation protein epsilon)
- PDCD4 (programmed cell death 4)
- YWHAG (tyrosine 3-monooxygenase/tryptophan 5-monooxygenase activation protein gamma)
- TDRD12 (tudor domain containing 12)
- CHD3 (chromodomain helicase DNA binding protein 3)
- ARRB2 (arrestin beta 2)
- PAICS (phosphoribosylaminoimidazole carboxylase and phosphoribosylaminoimidazolesuccinocarboxamide synthase)
- DDX18 (DEAD-box helicase 18)
- DHX9 (DExH-box helicase 9)
- MAGOH (mago homolog, exon junction complex subunit)
- SMARCAL1 (SNF2 related chromatin remodeling annealing helicase 1)
- EIF4A2 (eukaryotic translation initiation factor 4A2)
- ZRANB3 (zinc finger RANBP2-type containing 3)
- GRB2 (growth factor receptor bound protein 2)
- SRC (SRC proto-oncogene, non-receptor tyrosine kinase)
- EP400 (E1A binding protein p400)
- DDX1 (DEAD-box helicase 1)
- VCP (valosin containing protein)
- ATM (ATM serine/threonine kinase)
- DDX21 (DExD-box helicase 21)
- INO80 (INO80 complex ATPase subunit)
- YWHAH (tyrosine 3-monooxygenase/tryptophan 5-monooxygenase activation protein eta)
- YWHAZ (tyrosine 3-monooxygenase/tryptophan 5-monooxygenase activation protein zeta)
- EIF4A1 (eukaryotic translation initiation factor 4A1)
- YWHAQ (tyrosine 3-monooxygenase/tryptophan 5-monooxygenase activation protein theta)
- DDX3X (DEAD-box helicase 3 X-linked)
- SMARCAD1 (SNF2 related chromatin remodeling ATPase with DExD box 1)
- BLM (BLM RecQ like helicase)
- CHD4 (chromodomain helicase DNA binding protein 4)
- SMARCA5 (SNF2 related chromatin remodeling ATPase 5)
- STAT3 (signal transducer and activator of transcription 3)
- TK1 (thymidine kinase 1)
- ERCC6L2 (ERCC excision repair 6 like 2)
- CHD1 (chromodomain helicase DNA binding protein 1)
